# P02745 Glutamine glutamate conversion

Organism: Mus musculus
Source: miEAA, miRWalk Pathways mature

microRNAs (4):
- mmu-miR-15a-5p
- mmu-miR-340-5p
- mmu-miR-758-3p
- mmu-miR-7b-5p
